Kobus kob: curated Gene Ontology annotations
Source: UniProt-GOA
Evidence codes: ISS sequence or structural similarity

mitochondrial inner membrane (cellular component, GO:0005743)
- MT-CYB (Cytochrome b): located in, ISS
